microRNA set: sympathetic nervous system development (GO:0048485)
Species: Mus musculus
Database: miEAA, GO Annotations indirect mature

microRNAs (70):
- mmu-miR-103-3p
- mmu-miR-1191a
- mmu-miR-122-5p
- mmu-miR-124-3p
- mmu-miR-128-3p
- mmu-miR-132-3p
- mmu-miR-137-3p
- mmu-miR-139-3p
- mmu-miR-149-5p
- mmu-miR-15a-5p
- mmu-miR-17-5p
- mmu-miR-1894-5p
- mmu-miR-1933-3p
- mmu-miR-194-5p
- mmu-miR-1948-3p
- mmu-miR-1969
- mmu-miR-1a-3p
- mmu-miR-200a-3p
- mmu-miR-203-3p
- mmu-miR-204-5p
- mmu-miR-20a-5p
- mmu-miR-223-3p
- mmu-miR-24-3p
- mmu-miR-27a-3p
- mmu-miR-27b-3p
- mmu-miR-29b-1-5p
- mmu-miR-301b-3p
- mmu-miR-3061-3p
- mmu-miR-3074-2-3p
- mmu-miR-30e-5p
- mmu-miR-3101-5p
- mmu-miR-324-3p
- mmu-miR-329-3p
- mmu-miR-335-3p
- mmu-miR-340-5p
- mmu-miR-344b-3p
- mmu-miR-344d-3p
- mmu-miR-344e-3p
- mmu-miR-34b-5p
- mmu-miR-362-3p
- mmu-miR-362-5p
- mmu-miR-363-3p
- mmu-miR-381-3p
- mmu-miR-3967
- mmu-miR-410-3p
- mmu-miR-431-5p
- mmu-miR-465a-5p
- mmu-miR-465b-5p
- mmu-miR-465c-5p
- mmu-miR-466d-5p
- mmu-miR-466i-3p
- mmu-miR-466i-5p
- mmu-miR-466k
- mmu-miR-466l-5p
- mmu-miR-5121
- mmu-miR-539-3p
- mmu-miR-541-5p
- mmu-miR-598-3p
- mmu-miR-653-5p
- mmu-miR-669e-5p
- mmu-miR-669f-3p
- mmu-miR-673-5p
- mmu-miR-677-5p
- mmu-miR-694
- mmu-miR-706
- mmu-miR-743a-3p
- mmu-miR-743b-3p
- mmu-miR-758-3p
- mmu-miR-9-5p
- mmu-miR-92a-3p
